positive regulation of long-chain fatty acid import across plasma membrane (GO:0010747)
Mus musculus, miEAA, GO Annotations indirect mature

microRNAs (2):
- mmu-miR-15a-5p
- mmu-miR-340-5p
